Disease: Feminization
Species: Homo sapiens
Database: Rat Genome Database disease ontology annotations
Description: Development of female secondary SEX CHARACTERISTICS in the MALE. It is due to the effects of estrogenic metabolites of precursors from endogenous or exogenous sources, such as ADRENAL GLANDS or therapeutic drugs.
Identifier: DOID:9006421
Synonyms: Feminizations
Parent terms: is a Signs and Symptoms
Evidence codes: EXP inferred from experiment

Genes annotated directly (1):
- ESR1 (estrogen receptor 1): EXP from CTD PMID:22275727
